Hajdu-Cheney syndrome
Drosophila melanogaster, Alliance of Genome Resources disease annotations

A bone disease characterized by short stature, coarse and dysmorphic facies, bowing of the long bones, and vertebral anomalies that has material basis in heterozygous mutation in the NOTCH2 gene on chromosome 1p12.

Identifier: DOID:2736
Synonyms: acroosteolysis with osteoporosis and changes in skull and mandible; arthrodentoosteodysplasia; arthrodentoosteodysplasias; Cheney syndrome; HJCYS; multicentric osteolyses
Parent terms: is a autosomal dominant disease; is a syndrome; is a Acro-Osteolysis; is a Musculoskeletal Abnormalities
Evidence codes: IEA electronic annotation

Associated genes (1):
- N (Notch): implicated via orthology, IEA based on NOTCH2 (Hsa), Notch2 (Mmu)
